# serine import into mitochondrion

Organism: Macaca mulatta
Source: Gene Ontology annotations
Aspect: biological process
Evidence codes: IBA biological aspect of ancestor; IEA electronic annotation

The process in which serine is transported from the cytosol into the mitochondrial matrix.

Genes annotated directly (2):
- SFXN1 (sideroflexin 1): involved in, IEA; IBA
- SFXN3 (sideroflexin 3): involved in, IBA; IEA

Identifier: GO:0140300
Parent terms: is a amino acid transmembrane transport; is a serine transport; is a import into the mitochondrion; is a carboxylic acid transmembrane transport
